actin filament-based movement
Mus musculus, Gene Ontology annotations

Movement of organelles or other particles along actin filaments, or sliding of actin filaments past each other, mediated by motor proteins.

Identifier: GO:0030048
Parent terms: is a actin filament-based process
Child terms with annotated genes: vesicle transport along actin filament (6); nuclear migration along microfilament (2); mitochondrion migration along actin filament (1); actin-mediated cell contraction (71)
Aspect: biological process
Evidence codes: IBA biological aspect of ancestor; IDA direct assay; IEA electronic annotation; IMP mutant phenotype; ISO sequence orthology; ISS sequence or structural similarity; NAS non-traceable author statement

Genes annotated directly (13):
- Actc1 (actin, alpha, cardiac muscle 1): involved in, IEA; ISO
- Evl (Ena-vasodilator stimulated phosphoprotein): involved in, NAS PMID:10945997
- Myh10 (myosin, heavy polypeptide 10, non-muscle): acts upstream of or within, ISO
- Myh14 (myosin, heavy polypeptide 14): acts upstream of or within, IDA PMID:14594953; IDA PMID:15845534
- Myh6 (myosin, heavy polypeptide 6, cardiac muscle, alpha): acts upstream of or within, IMP PMID:15001446
- Myh9 (myosin, heavy polypeptide 9, non-muscle): acts upstream of or within, ISO | involved in, ISS; IEA; ISO
- Myo1b (myosin IB): involved in, ISS; IBA; ISO
- Myo5a (myosin VA): acts upstream of or within, IDA PMID:15007063 | involved in, ISO; IEA
- Myo7a (myosin VIIA): involved in, IBA; ISO; IEA
- Myo9b (myosin IXb): involved in, IEA; ISS; IBA; ISO
- Was (Wiskott-Aldrich syndrome): acts upstream of or within, IDA PMID:12147689
- Wasf2 (WASP family, member 2): acts upstream of or within, IMP PMID:12853475
- Wipf1 (WAS/WASL interacting protein family, member 1): acts upstream of or within, IDA PMID:12147689 | involved in, IBA

Genes annotated directly: involved in, IBA (7):
Myo1a, Myo6, Myo7b, Myo1c, Myo1d, Myo1g, Myo1h

Further genes annotated to more specific terms (74):
- 3425401B19Rik (RIKEN cDNA 3425401B19 gene)
- Abcc9 (ATP-binding cassette, sub-family C member 9)
- Actn4 (actinin alpha 4)
- Ank2 (ankyrin 2, brain)
- Cacna1c (calcium channel, voltage-dependent, L type, alpha 1C subunit)
- Cacna1d (calcium channel, voltage-dependent, L type, alpha 1D subunit)
- Cacna2d1 (calcium channel, voltage-dependent, alpha2/delta subunit 1)
- Cacnb2 (calcium channel, voltage-dependent, beta 2 subunit)
- Camk2d (calcium/calmodulin-dependent protein kinase II, delta)
- Cav3 (caveolin 3)
- Ccdc88c (coiled-coil domain containing 88C)
- Dlg1 (discs large MAGUK scaffold protein 1)
- Emp2 (epithelial membrane protein 2)
- Epb41l5 (erythrocyte membrane protein band 4.1 like 5)
- Epdr1 (ependymin related 1)
- Fnbp1l (formin binding protein 1-like)
- Frmd6 (FERM domain containing 6)
- Gja5 (gap junction protein, alpha 5)
- Gpd1l (glycerol-3-phosphate dehydrogenase 1-like)
- Gsn (gelsolin)
- Ikzf2 (IKAROS family zinc finger 2)
- Kcna5 (potassium voltage-gated channel, shaker-related subfamily, member 5)
- Kcnd3 (potassium voltage-gated channel, Shal-related family, member 3)
- Kcne1 (potassium voltage-gated channel, Isk-related subfamily, member 1)
- Kcne2 (potassium voltage-gated channel, Isk-related subfamily, gene 2)
- Kcne3 (potassium voltage-gated channel, Isk-related subfamily, gene 3)
- Kcne4 (potassium voltage-gated channel, Isk-related subfamily, gene 4)
- Kcne5 (potassium voltage-gated channel subfamily E regulatory subunit 5)
- Kcnh2 (potassium voltage-gated channel, subfamily H (eag-related), member 2)
- Kcnj2 (potassium inwardly-rectifying channel, subfamily J, member 2)
- Kcnj5 (potassium inwardly-rectifying channel, subfamily J, member 5)
- Kcnj8 (potassium inwardly-rectifying channel, subfamily J, member 8)
- Kcnn2 (potassium intermediate/small conductance calcium-activated channel, subfamily N, member 2)
- Kcnq1 (potassium voltage-gated channel, subfamily Q, member 1)
- Limch1 (LIM and calponin homology domains 1)
- Luzp1 (leucine zipper protein 1)
- Myh7 (myosin, heavy polypeptide 7, cardiac muscle, beta)
- Myh8 (myosin, heavy polypeptide 8, skeletal muscle, perinatal)
- Myl1 (myosin, light polypeptide 1)
- Myl3 (myosin, light polypeptide 3)
- Myl4 (myosin, light polypeptide 4)
- Myl6 (myosin, light polypeptide 6, alkali, smooth muscle and non-muscle)
- Myl6b (myosin, light polypeptide 6B)
- Myo19 (myosin XIX)
- Myrip (myosin VIIA and Rab interacting protein)
- Nedd4l (neural precursor cell expressed, developmentally down-regulated gene 4-like)
- Nup155 (nucleoporin 155)
- Pard3 (par-3 family cell polarity regulator)
- Parva (parvin, alpha)
- Pdpn (podoplanin)
- Pik3ca (phosphatidylinositol-4,5-bisphosphate 3-kinase catalytic subunit alpha)
- Pkp2 (plakophilin 2)
- Qki (quaking, KH domain containing RNA binding)
- Rock1 (Rho-associated coiled-coil containing protein kinase 1)
- Ryr2 (ryanodine receptor 2, cardiac)
- Scn1a (sodium channel, voltage-gated, type I, alpha)
- Scn1b (sodium channel, voltage-gated, type I, beta)
- Scn2b (sodium channel, voltage-gated, type II, beta)
- Scn3b (sodium channel, voltage-gated, type III, beta)
- Scn4b (sodium channel, type IV, beta)
- Scn5a (sodium channel, voltage-gated, type V, alpha)
- Sgcd (sarcoglycan, delta (dystrophin-associated glycoprotein))
- Shtn1 (shootin 1)
- Slc9a1 (solute carrier family 9 (sodium/hydrogen exchanger), member 1)
- Snta1 (syntrophin, acidic 1)
- Sun2 (Sad1 and UNC84 domain containing 2)
- Syne2 (spectrin repeat containing, nuclear envelope 2)
- Tnnc1 (troponin C, cardiac/slow skeletal)
- Tnni3 (troponin I, cardiac 3)
- Tnnt2 (troponin T2, cardiac)
- Tpm1 (tropomyosin 1, alpha)
- Uty (ubiquitously transcribed tetratricopeptide repeat containing, Y-linked)
- Vil1 (villin 1)
- Wasl (WASP like actin nucleation promoting factor)
